Relations of Homo sapiens UBAP2 in curated interaction databases, through Pathway Commons

UBAP2 interacts with ACTB (IntAct/BioGRID) [PMID 26496610]; ANKRD17 (BioGRID) [PMID 29395067]; ASB13 (IntAct/BioGRID) [PMID 32296183]; ATF1 (BioGRID) [PMID 25192599]; ATPAF2 (IntAct/BioGRID) [PMID 32296183]; BAG1 (BioGRID) [PMID 33961781]; BAG2 (BioGRID) [PMID 33961781]; BANP (IntAct/BioGRID) [PMID 32296183]; BCAR1 (BioGRID) [PMID 33001583]; BRCA1 (BioGRID) [PMID 26831064]; BRD4 (BioGRID) [PMID 35987950]; BTRC (BioGRID) [PMID 36199071]; C10orf55 (IntAct/BioGRID) [PMID 32296183]; C9orf78 (BioGRID) [PMID 35241646]; CAPRIN1 (BioGRID) [PMID 29395067]; CCNF (BioGRID) [PMID 36114006]; CDH1 (BioGRID) [PMID 25468996]; CDKL5 (BioGRID) [PMID 26186194]; CELF1 (BioGRID) [PMID 29395067]; CFTR (IntAct) [PMID 36012204]; CNOT2 (BioGRID) [PMID 29395067]; CNOT9 (BioGRID) [PMID 29395067]; CPEB1 (IntAct/BioGRID) [PMID 35140242]; CPEB4 (BioGRID) [PMID 29395067]; CPSF7 (HPRD) [PMID 16055720].
UBAP2 interacts with CREM (IntAct/BioGRID) [PMID 32296183]; CTBP2 (BioGRID) [PMID 30585266]; CUL3 (IntAct/BioGRID) [PMID 21145461]; CUL4A (BioGRID) [PMID 30945288]; DAZAP1 (HPRD) [PMID 16055720]; DAZAP2 (IntAct/BioGRID) [PMID 32296183]; DAZL (BioGRID) [PMID 29395067]; DICER1 (IntAct) [PMID 21858095]; DLD (BioGRID) [PMID 22939629]; DOT1L (BioGRID) [PMID 35850772]; DYRK2 (IntAct/BioGRID) [PMID 32707033]; EFHC1 (IntAct/BioGRID) [PMID 32296183]; EGLN3 (IntAct/BioGRID) [PMID 26972000]; EWSR1 (HPRD) [PMID 16055720]; FAM168B (IntAct/BioGRID) [PMID 32296183]; FBL (BioGRID) [PMID 34079125]; FLAD1 (BioGRID) [PMID 33961781]; FMR1 (IntAct/BioGRID) [PMID 29395067, 31413325]; FNDC3B (IntAct/BioGRID) [PMID 32296183]; FOXH1 (IntAct/BioGRID) [PMID 32296183]; FUS (BioGRID) [PMID 25192599]; FXR1 (BioGRID) [PMID 24778252, 29395067]; FXR2 (BioGRID) [PMID 29395067]; FZR1 (BioGRID) [PMID 33306668]; G3BP1 (BioGRID) [PMID 26777405, 29395067].
UBAP2 interacts with G3BP2 (IntAct/BioGRID) [PMID 19615732]; GBF1 (BioGRID) [PMID 31519766]; GLUL (BioGRID) [PMID 26186194]; GORASP2 (IntAct/BioGRID) [PMID 27173435]; HAO2 (IntAct/BioGRID) [PMID 28514442, 33961781]; HAPSTR1 (BioGRID) [PMID 33660365]; HERC5 (BioGRID) [PMID 34147029]; HGS (IntAct/BioGRID) [PMID 32296183]; HNRNPH1 (BioGRID) [PMID 26760575]; HSPA1A (BioGRID) [PMID 32687490, 33961781]; HSPA1B (BioGRID) [PMID 32687490, 33961781]; HSPA2 (BioGRID) [PMID 33961781]; HSPA7 (BioGRID) [PMID 32687490, 33961781]; HSPBP1 (IntAct/BioGRID) [PMID 28514442]; IGFN1 (IntAct/BioGRID) [PMID 32296183]; ISX (IntAct/BioGRID) [PMID 32296183]; ITCH (BioGRID/HPRD) [PMID 16055720]; JMJD7 (IntAct/BioGRID) [PMID 32296183]; KANK2 (IntAct/BioGRID) [PMID 32296183]; KBTBD4 (BioGRID) [PMID 33417871]; KCNK3 (IntAct) [PMID 36012204]; KLHL20 (BioGRID) [PMID 26186194]; KRTAP15-1 (IntAct/BioGRID) [PMID 32296183]; LARP4B (BioGRID) [PMID 29395067]; LCK (IntAct/BioGRID) [PMID 32296183].
UBAP2 interacts with LRRK2 (IntAct) [PMID 31046837]; LSM14A (BioGRID) [PMID 29395067]; MEN1 (BioGRID) [PMID 35850772]; MEX3B (BioGRID) [PMID 29395067]; MGAT5B (BioGRID) [PMID 32296183]; MYC (BioGRID) [PMID 35013218]; NAA40 (BioGRID) [PMID 33916271]; NOXA1 (IntAct/BioGRID) [PMID 32296183]; NPAS2 (IntAct/BioGRID) [PMID 32296183]; NTRK1 (BioGRID) [PMID 25921289]; NUFIP2 (BioGRID) [PMID 29395067]; NUP50 (BioGRID) [PMID 22939629]; NUTF2 (IntAct/BioGRID) [PMID 32296183]; OTX1 (IntAct/BioGRID) [PMID 32296183]; PABPC1 (BioGRID/HPRD) [PMID 16055720, 29395067]; PARP1 (BioGRID) [PMID 35013556]; PHLPP1 (BioGRID) [PMID 33397691]; PINK1 (BioGRID) [PMID 31300519]; PIP (BioGRID) [PMID 33961781]; PLAC8 (BioGRID) [PMID 32296183]; PLEKHA4 (BioGRID) [PMID 31091453]; PLEKHB2 (IntAct/BioGRID) [PMID 32296183]; PPP2CA (IntAct/BioGRID) [PMID 32296183]; PRDX5 (BioGRID) [PMID 22939629]; PRKN (BioGRID) [PMID 35256949, 35987950].
UBAP2 interacts with PRMT1 (BioGRID) [PMID 34728620]; PRRC2A (BioGRID) [PMID 29395067]; PRSS53 (IntAct/BioGRID) [PMID 32296183]; PSMB8 (IntAct/BioGRID) [PMID 32296183]; PUM1 (BioGRID) [PMID 29395067]; QPCT (BioGRID) [PMID 26186194]; R3HDM2 (BioGRID) [PMID 29395067]; RAF1 (BioGRID) [PMID 36244648]; RAVER1 (IntAct/BioGRID) [PMID 27173435]; RBFOX2 (BioGRID) [PMID 26186194]; RBM47 (BioGRID) [PMID 29395067]; RBMS1 (BioGRID) [PMID 29395067]; RBPMS (IntAct/BioGRID) [PMID 32296183]; RHOXF2 (IntAct/BioGRID) [PMID 32296183]; RICTOR (BioGRID) [PMID 35973513]; RNF214 (BioGRID) [PMID 29395067]; RNF31 (BioGRID) [PMID 27545878]; RNF4 (BioGRID) [PMID 29180619]; RPS20 (BioGRID) [PMID 34079125]; S100A10 (BioGRID) [PMID 22939629]; SCYL2 (IntAct/BioGRID) [PMID 27173435]; SERBP1 (BioGRID) [PMID 34079125]; SF1 (HPRD) [PMID 16055720]; SHC3 (IntAct/BioGRID) [PMID 32296183]; SIRT6 (BioGRID) [PMID 34244565].
UBAP2 interacts with SMAP2 (BioGRID) [PMID 29395067]; SMARCE1 (HPRD) [PMID 16055720]; SPAG8 (IntAct/BioGRID) [PMID 32296183]; SPART (HPRD) [PMID 16055720]; SPMIP9 (IntAct/BioGRID) [PMID 32296183]; STAU1 (BioGRID) [PMID 36232890]; STX7 (BioGRID) [PMID 35831314]; TENT5B (IntAct/BioGRID) [PMID 32296183]; TEP1 (IntAct/BioGRID) [PMID 32296183]; TFG (IntAct/BioGRID) [PMID 32296183]; THY1 (BioGRID) [PMID 22939629]; TIPARP (BioGRID) [PMID 35439318]; TLE5 (IntAct/BioGRID) [PMID 32296183]; TOMM40 (BioGRID) [PMID 22939629]; TOP3B (BioGRID) [PMID 34709727]; TP53BP1 (IntAct/BioGRID) [PMID 32296183]; TRAPPC6A (IntAct/BioGRID) [PMID 32296183]; TRIM25 (BioGRID) [PMID 29117863]; TRIM67 (BioGRID) [PMID 36215168]; UBAP2L (BioGRID/HPRD) [PMID 16055720, 22939629, 29395067]; UBE2O (BioGRID) [PMID 36273042]; UNK (BioGRID) [PMID 29395067]; USP7 (IntAct/BioGRID) [PMID 35044719]; VDAC1 (BioGRID) [PMID 22939629]; VENTX (IntAct/BioGRID) [PMID 32296183].
UBAP2 interacts with VPS29 (BioGRID) [PMID 22939629]; VPS37C (IntAct/BioGRID) [PMID 32296183]; WDR5 (BioGRID) [PMID 33022573]; WRAP53 (IntAct/BioGRID) [PMID 32296183]; WWOX (BioGRID) [PMID 24550385]; WWP2 (BioGRID) [PMID 31048545, 33961781]; YTHDF1 (BioGRID) [PMID 29395067]; YTHDF2 (BioGRID) [PMID 29395067]; YTHDF3 (BioGRID) [PMID 29395067]; YWHAG (IntAct/BioGRID) [PMID 36931259]; YWHAH (IntAct/BioGRID) [PMID 36931259]; YWHAQ (IntAct/BioGRID) [PMID 36931259]; ZC3H14 (BioGRID) [PMID 22939629]; ZC3H7A (BioGRID) [PMID 29395067, 30995489]; ZC3HAV1 (BioGRID) [PMID 29395067]; ZFR (BioGRID) [PMID 22939629]; ZNF34 (BioGRID) [PMID 32296183]; ZRANB1 (BioGRID) [PMID 35944360].